Transcription factor: PAX4 (paired box 4)
Species: Homo sapiens
Database: ChEA3 tissue library, circulatory
Content: genes co-expressed with the factor in samples of this tissue

Co-expressed genes (300):
TLK2 TRMT44 OR7E26P RP13-1056D16.2 PRSS51 PHB1P6 ATP6V0E1P1 RP11-49E18.1 RAX2 RNF213 OR52B6 CACNG3 PLSCR2 BRAP EVC2 TOGARAM1 SEPSECS ANKLE2 ZNF236 UBR2 IQCF1 MX2 MATN1 RP11-777B9.1 RP11-697H9.5
RP11-349G13.1 RP11-231C14.6 RPL13P4 AC003989.3 MAJIN JTBP1 RICTOR AC008171.1 RP11-274B21.1 FABP7P1 OC90 PANK2 PKD1P6 COG3 EPSTI1 RP11-169K17.2 AUH RP5-1173I20.1 ERCC6L2 RPS3P2 ZCCHC2 COG2 C7orf25 RP11-476C8.2 PRDM9
RIOK3P1 ZNF654 RP11-662B19.1 IFIT5 ZNFX1 APLF ZC3H12C PLEKHG6 SAMD9 RP11-462D18.2 ERN1 CTRB1 UBR4 DDX60 CH17-8C20.4 RP5-1099C19.2 SNAPC1 DDX60L OR7E115P RP11-762B21.5 MC5R ZNF160 HMGN1P12 OR51R1P FAM181B
RP4-641G12.3 GCFC2 UBR5 RP11-694I15.7 DNAH1 AL590762.10 AC074338.5 PTPRVP ZSCAN29 HELZ2 ZNF407 RP11-1109M24.7 RP11-40A7.2 AC090625.1 SART3 RCVRN MLH3 PLSCR1 PARP14 CTRB2 USP24 SAMHD1 RP11-640N20.6 SSX13P RSAD2
RLF SPG11 SMTNL1 DTX3L MX1 IFIT1 DNHD1 HERC5 UBR1 RPL6P12 DNM1P47 ISG15 RP11-814E24.3 NMNAT1 SLC1A6 RIGI IFIH1 HMGN2P35 N4BP1 RP11-1277A3.2 CMPK2 NRIP1 PRDM10 AF196972.3 IFIT2
INVS RAB3GAP2 DYRK1A RP11-586E1.1 HCFC2 ANKRD36C OASL USP18 EPHA8 DPYD RP11-476I15.5 BNIP5 IFI6 ZXDC AC009237.8 MCPH1 OR2K2 PARP9 AFTPH GIGYF2 HSD3B2 IFIT3 NXF5 SP110 RP4-620E11.4
INO80 HEATR4 OR7C2 NFXL1 HSD3B1 TEKT1 RP11-272L13.2 DNAH11 OR10J3 BMS1P4 NAA11 FAM217A RP11-841C19.1 KLHL15 ZDBF2 ZSCAN25 DHX58 RP5-1163L11.2 ZBTB11 SLC2A5 ATP2B3 RP11-201O14.2 RIF1 FUT7 RP11-69H7.2
ETV7 ABCB11 GPR79P AFF3 DUTP7 REPS1 AC069213.4 MRPS30 ZNF451 ALDH8A1 PARP6 RP11-603K19.1 ZNF776 PKHD1 EFCAB12 ATP6V1G1P3 HERC6 ATAD2B BMS1P2 RP11-174F8.1 RANBP17 LINC00680 ELOA3BP TRIM69 RP11-60E8.4
RP4-800M22.2 KRT17P7 IFITM1 SLC8A2 RP11-439M15.1 CTC-260E6.9 ZBTB21 MTNR1B FAT3 AC005086.3 PDXDC2P HSD17B3 RLIM TCP11L2 RP11-184I16.3 RPL7P49 RP11-98J23.2 SCAF8 GZF1 ZNF697 LRRC3C UGT3A1 RBM33 VPS8 AVPR2
LLNLR-304A6.2 FAM106DP CHIC2 ZNF800 RP11-64D22.5 SCO1 PLIN2 WDR89 CFAP144P1 ZNF619 CNTN2 RIOK3 HSF5 PDE6C ARFGEF2 FBXW7 RP11-214J9.1 OAS2 RP11-638L3.4 STAG1 KRT18P57 PNPT1 XBP1P1 PDZD9 PTPN20
ICA1L KIF27 TMEM62 RPL39P6 KDM4C FNTA CTD-2062A1.2 OAS1 FTH1P24 MED13L RP3-522J7.5 GPATCH1 RP11-632K20.7 RP11-331F4.4 SLC4A1APP2 ZNF75A SLFN5 RP11-72B4.2 RP11-487I5.4 RXFP4 RTP4 MCCD1 CEP95 TRIM35 RP11-491H9.4
HMGB4 RP11-293K19.1 NECAP1P2 DENND4C RP11-107K17.2 CIMAP1A LDHAL6CP RP3-425C14.6 MORF4L2P1 RP11-5N19.3 AGAP5 RBM14-RBM4 IRF7 RGPD5 CTD-2342N23.2 BIRC6 RP11-252A24.2 SRFBP1 RP11-160A9.3 RP11-686D22.2 RNF169 RABGGTB VWA3A ZMYM5 RTL1
